GO term: L-seryl-tRNA(Sec) kinase activity
Species: Drosophila melanogaster
Database: Gene Ontology annotations
Description: Catalysis of the reaction: ATP + L-seryl-tRNA(Sec) = ADP + O-phospho-L-seryl-tRNA(Sec).
Identifier: GO:0043915
Synonyms: O-phosphoseryl-tRNA(Sec) kinase activity
Parent terms: is a kinase activity; is a phosphotransferase activity, alcohol group as acceptor; is a catalytic activity, acting on a tRNA
Aspect: molecular function
Evidence codes: IEA electronic annotation; ISS sequence or structural similarity

Genes annotated directly (1):
- Pstk (Phosphoseryl tRNA kinase): enables, IEA; ISS PMID:15317934
